Organism: Homo sapiens
Source: Enrichr library Tabula Sapiens
Set type: marker genes of a cell type
Resource: https://tabula-sapiens-portal.ds.czbiohub.org/

Genes (100):
- B2M (beta-2-microglobulin)
- RPL27 (ribosomal protein L27)
- KLF6 (KLF transcription factor 6)
- RPS9 (ribosomal protein S9)
- RPL26 (ribosomal protein L26)
- TMSB10 (thymosin beta 10)
- MT-ND1 (mitochondrially encoded NADH dehydrogenase 1)
- RPL41 (ribosomal protein L41)
- BTG1 (BTG anti-proliferation factor 1)
- RPL32 (ribosomal protein L32)
- TNFAIP3 (TNF alpha induced protein 3)
- MT-CO3 (mitochondrially encoded cytochrome c oxidase III)
- H3-3B (H3.3 histone B)
- MT-ND4 (mitochondrially encoded NADH dehydrogenase 4)
- RPL36 (ribosomal protein L36)
- RPS3A (ribosomal protein S3A)
- RPL27A (ribosomal protein L27a)
- RPL18A (ribosomal protein L18a)
- MT-ND5 (mitochondrially encoded NADH dehydrogenase 5)
- RPS18 (ribosomal protein S18)
- RPS26 (ribosomal protein S26)
- RPL35A (ribosomal protein L35a)
- RPS11 (ribosomal protein S11)
- RPL7A (ribosomal protein L7a)
- RPL6 (ribosomal protein L6)
- EIF1 (eukaryotic translation initiation factor 1)
- RPS4X (ribosomal protein S4 X-linked)
- RPL8 (ribosomal protein L8)
- FTH1 (ferritin heavy chain 1)
- PTMA (prothymosin alpha)
- TSC22D3 (TSC22 domain family member 3)
- RPS3 (ribosomal protein S3)
- RPL30 (ribosomal protein L30)
- RPL18 (ribosomal protein L18)
- RPS6 (ribosomal protein S6)
- FAU (FAU ubiquitin like and ribosomal protein S30 fusion)
- RPL37 (ribosomal protein L37)
- RPL29 (ribosomal protein L29)
- RPS14 (ribosomal protein S14)
- RPL34 (ribosomal protein L34)
- RPL28 (ribosomal protein L28)
- TMSB4X (thymosin beta 4 X-linked)
- RPLP1 (ribosomal protein lateral stalk subunit P1)
- RPS21 (ribosomal protein S21)
- RPS20 (ribosomal protein S20)
- RPS13 (ribosomal protein S13)
- RPS7 (ribosomal protein S7)
- RPS27 (ribosomal protein S27)
- MT-CO1 (mitochondrially encoded cytochrome c oxidase I)
- NFKBIA (NFKB inhibitor alpha)
- RPS8 (ribosomal protein S8)
- EEF1A1 (eukaryotic translation elongation factor 1 alpha 1)
- CCL4 (C-C motif chemokine ligand 4)
- CXCR4 (C-X-C motif chemokine receptor 4)
- RPS5 (ribosomal protein S5)
- RPL9 (ribosomal protein L9)
- UBA52 (ubiquitin A-52 residue ribosomal protein fusion product 1)
- RPS29 (ribosomal protein S29)
- MT-ATP6 (mitochondrially encoded ATP synthase 6)
- JUN (Jun proto-oncogene, AP-1 transcription factor subunit)
- FTL (ferritin light chain)
- TPT1 (tumor protein, translationally-controlled 1)
- RPS27A (ribosomal protein S27a)
- RPL13A (ribosomal protein L13a)
- RPL37A (ribosomal protein L37a)
- RPS24 (ribosomal protein S24)
- RPL10A (ribosomal protein L10a)
- RPL19 (ribosomal protein L19)
- RPS28 (ribosomal protein S28)
- RPL38 (ribosomal protein L38)
- HSP90AA1 (heat shock protein 90 alpha family class A member 1)
- RPL3 (ribosomal protein L3)
- RPS16 (ribosomal protein S16)
- RPS15 (ribosomal protein S15)
- CD69 (CD69 molecule)
- RPS25 (ribosomal protein S25)
- RPL35 (ribosomal protein L35)
- RPL12 (ribosomal protein L12)
- FOS (Fos proto-oncogene, AP-1 transcription factor subunit)
- RPL23A (ribosomal protein L23a)
- TXNIP (thioredoxin interacting protein)
- RPLP2 (ribosomal protein lateral stalk subunit P2)
- RPS19 (ribosomal protein S19)
- ZFP36L2 (ZFP36 like 2 zinc finger CCCH-type)
- RPSA (ribosomal protein SA)
- RPL39 (ribosomal protein L39)
- RPL21 (ribosomal protein L21)
- RPS15A (ribosomal protein S15a)
- RPL14 (ribosomal protein L14)
- MT-ND3 (mitochondrially encoded NADH dehydrogenase 3)
- RPL5 (ribosomal protein L5)
- MT-CYB (mitochondrially encoded cytochrome b)
- RPL11 (ribosomal protein L11)
- IL7R (interleukin 7 receptor)
- RPS2 (ribosomal protein S2)
- RPL15 (ribosomal protein L15)
- MT-CO2 (mitochondrially encoded cytochrome c oxidase II)
- MT-ND2 (mitochondrially encoded NADH dehydrogenase 2)
- JUND (JunD proto-oncogene, AP-1 transcription factor subunit)
- RPS23 (ribosomal protein S23)

Gene list: Vasculature-t Cell
